Organism: Homo sapiens
Source: Rat Genome Database disease ontology annotations
Evidence codes: IAGP association of genotype and phenotype

Genes annotated directly (1):
- MRPS2 (mitochondrial ribosomal protein S2): IAGP from OMIM; IAGP from ClinVar PMID:25741868; IAGP from ClinVar PMID:28492532

Disease: combined oxidative phosphorylation deficiency 36
A combined oxidative phosphorylation deficiency that has material basis in homozygous or compound heterozygous mutation in the MRPS2 gene on chromosome 9q34.3.
Identifier: DOID:0111482
Synonyms: COXPD36; MRPS2-RELATED CONDITION
Parent terms: is a autosomal recessive disease; is a combined oxidative phosphorylation deficiency
